# calcium-independent cell-matrix adhesion

Organism: Homo sapiens
Source: Gene Ontology annotations
Aspect: biological process
Evidence codes: IBA biological aspect of ancestor; IGI genetic interaction; TAS traceable author statement

The binding of a cell to the extracellular matrix via adhesion molecules that do not require the presence of calcium for the interaction.

Genes annotated directly (3):
- ITGB1 (integrin subunit beta 1): acts upstream of or within, IGI with UniProtKB:Q70UZ7 PMID:19651211
- PKD1 (polycystin 1, transient receptor potential channel interacting): involved in, TAS PMID:10861291
- VWA2 (von Willebrand factor A domain containing 2): involved in, IBA

Identifier: GO:0007161
Parent terms: is a cell-matrix adhesion
